Organism: Homo sapiens
Source: DisGeNET, all sources
Class: Neoplastic Process

Score 0.3 or more (1):
MAST2

Score below 0.1, mostly text-mined (9):
PIK3CA, CASP3, ESR1, GATA3, MAP3K1, MUC2, VEGFA, SMUG1, KMT2C

Disease: Mucinous carcinoma of breast
UMLS: C1334807
